TFAP2E (Homo sapiens): relations recorded in curated interaction databases

TFAP2E interacts with CCL27 (IntAct) [PMID 33179750]; CCL4 (IntAct) [PMID 33179750]; CCL4L1 (IntAct) [PMID 33179750]; CCL4L2 (IntAct) [PMID 33179750]; CSF2 (IntAct) [PMID 33179750]; IL12B (IntAct) [PMID 33179750]; IL18 (IntAct) [PMID 33179750]; IL20 (IntAct) [PMID 33179750]; IL3 (IntAct) [PMID 33179750]; IL37 (IntAct) [PMID 33179750]; TNF (IntAct) [PMID 33179750].